# Squamous cell carcinoma of lung

Organism: Homo sapiens
Source: DisGeNET, curated associations
Class: Neoplastic Process

Associated genes (32):
- FGFR2 (fibroblast growth factor receptor 2): score 0.63; CGI, UNIPROT; 0 papers
- EGFR (epidermal growth factor receptor): score 0.50; CGI; 0 papers
- DDR2 (discoidin domain receptor tyrosine kinase 2): score 0.49; CGI; 0 papers
- KRAS (KRas proto-oncogene, GTPase): score 0.43; CGI; 0 papers
- EPHA2 (EPH receptor A2): score 0.41; CGI; 0 papers
- FGFR1 (fibroblast growth factor receptor 1): score 0.40; CGI; 0 papers
- IGF1R (insulin like growth factor 1 receptor): score 0.32; UNIPROT; 0 papers
- NOTCH1 (notch receptor 1): score 0.31; CGI; 0 papers
- PLK1 (polo like kinase 1): score 0.31; UNIPROT; 0 papers
- TTN (titin): score 0.31; UNIPROT; 0 papers
- ATR (ATR checkpoint kinase): score 0.30; UNIPROT; 0 papers
- DDR1 (discoidin domain receptor tyrosine kinase 1): score 0.30; UNIPROT; 0 papers
- CSF1R (colony stimulating factor 1 receptor): score 0.30; UNIPROT; 0 papers
- EPHA3 (EPH receptor A3): score 0.30; UNIPROT; 0 papers
- EPHA5 (EPH receptor A5): score 0.30; UNIPROT; 0 papers
- ERBB4 (erb-b2 receptor tyrosine kinase 4): score 0.30; UNIPROT; 0 papers
- FYN (FYN proto-oncogene, Src family tyrosine kinase): score 0.30; UNIPROT; 0 papers
- GUCY2F (guanylate cyclase 2F, retinal): score 0.30; UNIPROT; 0 papers
- PRKDC (protein kinase, DNA-activated, catalytic subunit): score 0.30; UNIPROT; 0 papers
- MAP2K4 (mitogen-activated protein kinase kinase 4): score 0.30; UNIPROT; 0 papers
- AURKC (aurora kinase C): score 0.30; UNIPROT; 0 papers
- MAP4K3 (mitogen-activated protein kinase kinase kinase kinase 3): score 0.30; UNIPROT; 0 papers
- TRIM24 (tripartite motif containing 24): score 0.30; UNIPROT; 0 papers
- BMP2K (BMP2 inducible kinase): score 0.30; UNIPROT; 0 papers
- WNK3 (WNK lysine deficient protein kinase 3): score 0.30; UNIPROT; 0 papers
- MYO18B (myosin XVIIIB): score 0.30; UNIPROT; 0 papers
- DCLK3 (doublecortin like kinase 3): score 0.30; UNIPROT; 0 papers
- ACVR1C (activin A receptor type 1C): score 0.30; UNIPROT; 0 papers
- ANKK1 (ankyrin repeat and kinase domain containing 1): score 0.30; UNIPROT; 0 papers
- MYLK4 (myosin light chain kinase family member 4): score 0.30; UNIPROT; 0 papers
- MAST4 (microtubule associated serine/threonine kinase family member 4): score 0.30; UNIPROT; 0 papers
- MAP3K15 (mitogen-activated protein kinase kinase kinase 15): score 0.30; UNIPROT; 0 papers

UMLS: C0149782
